Disease: bile duct disease
Species: Danio rerio
Database: Alliance of Genome Resources disease annotations
Description: A biliary tract disease located in one or more bile ducts.
Identifier: DOID:4138
Synonyms: bile duct diseases; bile duct disorder; disorder of bile duct
Parent terms: is a biliary tract disease
Child terms with annotated genes: cholestasis (242); biliary atresia (25); common bile duct disease (14); fascioliasis (4); choledochal cyst (3); Bile Duct Neoplasms (176); cholangitis (24)
Further genes annotated only to more specific terms: 400
Evidence codes: IEA electronic annotation

Associated genes (8):
- cd40lg (CD40 ligand): implicated via orthology, IEA based on Cd40lg (Rno)
- dre-mir-21-1 (microRNA 21-1): marker via orthology, IEA based on MIR21 (Hsa)
- dre-mir-21-2 (microRNA 21-2): marker via orthology, IEA based on MIR21 (Hsa)
- f3a (coagulation factor III, tissue factor a): marker via orthology, IEA based on F3 (Hsa)
- f3b (coagulation factor III, tissue factor b): marker via orthology, IEA based on F3 (Hsa)
- gstp1.1 (glutathione S-transferase pi 1.1): marker via orthology, IEA based on Gstp1 (Rno)
- gstp1.2 (glutathione S-transferase pi 1.2): marker via orthology, IEA based on Gstp1 (Rno)
- idh1 (isocitrate dehydrogenase (NADP(+)) 1): implicated via orthology, IEA based on IDH1 (Hsa)
